# B cell chemotaxis (GO:0035754)

Organism: Homo sapiens
Source: miEAA, GO Annotations indirect mature

microRNAs (84):
hsa-miR-1-3p, hsa-miR-101-3p, hsa-miR-103b, hsa-miR-10b-5p, hsa-miR-124-3p, hsa-miR-125b-5p, hsa-miR-1285-5p, hsa-miR-1296-5p, hsa-miR-1304-3p, hsa-miR-17-5p, hsa-miR-1827, hsa-miR-1915-3p, hsa-miR-199a-5p, hsa-miR-219b-3p, hsa-miR-25-3p, hsa-miR-25-5p, hsa-miR-26b-5p, hsa-miR-302f, hsa-miR-30a-5p, hsa-miR-3160-3p, hsa-miR-32-5p, hsa-miR-335-5p, hsa-miR-3622a-3p, hsa-miR-3622b-3p, hsa-miR-363-3p,
hsa-miR-3650, hsa-miR-367-3p, hsa-miR-3689d, hsa-miR-3691-3p, hsa-miR-377-5p, hsa-miR-4257, hsa-miR-4283, hsa-miR-4433a-3p, hsa-miR-4437, hsa-miR-4455, hsa-miR-4487, hsa-miR-4512, hsa-miR-455-3p, hsa-miR-4649-3p, hsa-miR-4690-3p, hsa-miR-4722-5p, hsa-miR-4768-3p, hsa-miR-4773, hsa-miR-4786-5p, hsa-miR-4795-5p, hsa-miR-5008-5p, hsa-miR-500a-3p, hsa-miR-532-3p, hsa-miR-544b, hsa-miR-558,
hsa-miR-5685, hsa-miR-5699-5p, hsa-miR-574-5p, hsa-miR-582-5p, hsa-miR-6085, hsa-miR-6086, hsa-miR-6499-3p, hsa-miR-6516-5p, hsa-miR-655-5p, hsa-miR-658, hsa-miR-662, hsa-miR-663a, hsa-miR-665, hsa-miR-6749-3p, hsa-miR-6764-5p, hsa-miR-6765-3p, hsa-miR-6807-5p, hsa-miR-6808-5p, hsa-miR-6813-5p, hsa-miR-6840-3p, hsa-miR-6847-5p, hsa-miR-6851-5p, hsa-miR-6867-5p, hsa-miR-6893-5p, hsa-miR-6894-5p,
hsa-miR-6895-5p, hsa-miR-7-5p, hsa-miR-7160-3p, hsa-miR-7162-3p, hsa-miR-7847-3p, hsa-miR-874-5p, hsa-miR-92a-3p, hsa-miR-92b-3p, hsa-miR-940
